hsa-miR-216b-3p
Homo sapiens, DIANA-TarBase v9

Targets supported by HITS-CLIP (36):
- CHCHD2 (coiled-coil-helix-coiled-coil-helix domain containing 2)
- ANKRD12 (ankyrin repeat domain 12)
- H4C3 (H4 clustered histone 3)
- KPNA6 (karyopherin subunit alpha 6)
- GXYLT1 (glucoside xylosyltransferase 1)
- UBXN4 (UBX domain protein 4)
- EIF4A2 (eukaryotic translation initiation factor 4A2)
- DDIT4 (DNA damage inducible transcript 4)
- RPS19 (ribosomal protein S19)
- RPS10-NUDT3 (RPS10-NUDT3 readthrough)
- BCL6 (BCL6 transcription repressor)
- UBR4 (ubiquitin protein ligase E3 component n-recognin 4)
- HSPH1 (heat shock protein family H (Hsp110) member 1)
- UNC5B (unc-5 netrin receptor B)
- PTP4A1 (protein tyrosine phosphatase 4A1)
- AKAP9 (A-kinase anchoring protein 9)
- SLC6A8 (solute carrier family 6 member 8)
- KLHL2 (kelch like family member 2)
- XPO6 (exportin 6)
- DHX15 (DEAH-box helicase 15)
- GOLGA4 (golgin A4)
- ENSG00000289027
- MELTF (melanotransferrin)
- LOC128125822 (uncharacterized LOC128125822)
- YWHAH (tyrosine 3-monooxygenase/tryptophan 5-monooxygenase activation protein eta)
- NUDT3 (nudix hydrolase 3)
- CYB5R4 (cytochrome b5 reductase 4)
- ATF7IP (activating transcription factor 7 interacting protein)
- GALC (galactosylceramidase)
- ARID1B (AT-rich interaction domain 1B)
- SMC5 (structural maintenance of chromosomes 5)
- KLHL8 (kelch like family member 8)
- SPOCK1 (SPARC (osteonectin), cwcv and kazal like domains proteoglycan 1)
- HDLBP (high density lipoprotein binding protein)
- XPO7 (exportin 7)
- PNLIP (pancreatic lipase)
